spermatogonial cell division (GO:0007284)
Mus musculus, miEAA, GO Annotations indirect mature

microRNAs (28):
mmu-miR-124-3p, mmu-miR-124-5p, mmu-miR-136-5p, mmu-miR-181a-5p, mmu-miR-218-5p, mmu-miR-3097-3p, mmu-miR-3473c, mmu-miR-3473d, mmu-miR-3967, mmu-miR-466d-5p, mmu-miR-466h-5p, mmu-miR-466i-5p, mmu-miR-466j, mmu-miR-466k, mmu-miR-466l-5p, mmu-miR-466m-5p, mmu-miR-466n-5p, mmu-miR-466q, mmu-miR-509-5p, mmu-miR-5121, mmu-miR-5126, mmu-miR-541-5p, mmu-miR-544-5p, mmu-miR-669d-5p, mmu-miR-669m-5p,
mmu-miR-674-5p, mmu-miR-713, mmu-miR-717
